Organism: Danio rerio
Source: FishEnrichr library GO Biological Process 2018
Set type: genes annotated to a Gene Ontology biological process

Genes (12):
apobec2a apobec2b cdca5 dot1l id1 id2a id2b id3 id4 sirt2 wapla waplb

Gene set: regulation of DNA binding (GO:0051101)
